Relations of Homo sapiens FKRP in MSigDB transcription factor motif sets, through Pathway Commons

FKRP has its expression controlled by ATF2; MAZ; NFIL3; POU3F2; RFX1; SPI1; TAL1; TCF3; TCF4; TFAP2A; TFAP2C; YY1; ZEB1.